GO term: structural constituent of nuclear pore
Species: Nakaseomyces glabratus CBS 138
Database: Gene Ontology annotations
Description: The action of a molecule that contributes to the structural integrity of the nuclear pore complex, a protein-lined channel in the nuclear envelope that allows the transfer of macromolecules.
Identifier: GO:0017056
Synonyms: nucleocytoplasmic transporter activity
Parent terms: is a structural molecule activity
Aspect: molecular function
Evidence codes: IEA electronic annotation

Genes annotated directly (2):
- CAGL0J05214g: enables, IEA
- CAGL0L09130g: enables, IEA
